# filamentous growth: absent

Organism: Candida albicans SC5314
Source: Candida Genome Database phenotype annotations

Growth in a threadlike, filamentous shape.

Genes whose perturbation gives this phenotype (45):
- ASC1 (40S ribosomal protein RACK1): null, homozygous diploid, classical genetics, liquid or solid SCLD or SLAD media PMID:20929924
- CPH2 (Cph2p): null, homozygous diploid, classical genetics, mutant did not filament in response to geldanamycin or elevated temperature (42 degrees C) PMID:22365851
- CTM1 (cytochrome c lysine N-methyltransferase): null, haploid, classical genetics PMID:37980562
- CWH41 (Cwh41p): null, homozygous diploid, classical genetics, solid Spider medium PMID:17933909
- CWH8 (Cwh8p): overexpression, homozygous diploid, classical genetics PMID:40919816
- CYR1 (adenylate cyclase): null, homozygous diploid, classical genetics, various liquid and solid media PMID:11694594
- DFG16 (Dfg16p): null, homozygous diploid, classical genetics, solid pH 8 media, abolished peripheral filaments PMID:15879523; null, homozygous diploid, classical genetics, solid media at pH 8 PMID:17367383
- DFG5 (putative mannan endo-1,6-alpha-mannosidase): null, homozygous diploid, classical genetics, alkaline (pH 8) liquid or solid medium PMID:12912894
- EFG1 (KilA-N domain-containing central transcriptional regulator EFG1): null, homozygous diploid, classical genetics, under induction at 42 deg C PMID:38015416
- ERG3 (C-5 sterol desaturase): null, homozygous diploid, classical genetics, various media PMID:16436713
- ESA1 (NuA4 histone acetyltransferase complex catalytic subunit): null, homozygous diploid, classical genetics PMID:23355007
- ESS1 (peptidylprolyl isomerase): null, homozygous diploid, classical genetics, solid Lee's or Spider media at 37 deg C PMID:11805043; conditional, heterozygous diploid, classical genetics, solid Lee's or Spider media at 37 deg C PMID:11805043
- FKH2 (forkhead family transcription factor): null, homozygous diploid, classical genetics PMID:25617770
- FLO8 (Flo8p): null, homozygous diploid, classical genetics, in 10% hemolymph and in the presence of G. mellonella hemocy PMID:20223293; null, homozygous diploid, classical genetics, under induction at 42 deg C PMID:38015416; null, homozygous diploid, classical genetics, within G. mellonella PMID:20223293
- GCN4 (amino acid starvation-responsive transcription factor): null, homozygous diploid, classical genetics, solid Lee's medium PMID:15701793
- GDH3 (glutamate dehydrogenase (NADP(+))): null, homozygous diploid, classical genetics, with proline as nitrogen and carbon source PMID:30992998
- GPR1 (Gpr1p): null, homozygous diploid, classical genetics, embedded in rich medium PMID:15714240; null, homozygous diploid, classical genetics, 37 degree C temperature stimulus PMID:22952228
- HAP5 (Hap5p): null, homozygous diploid, classical genetics, mutant did not filament in response to geldanamycin or elevated temperature (42 degrees C) PMID:22365851
- HMS1 (Hms1p): null, homozygous diploid, classical genetics, mutant is unable to filament in response to 42 degree C temperature or to geldanamycin, a Hsp90p inh PMID:22365851
- HWP2 (Hwp2p): null, homozygous diploid, classical genetics, Sabouraud dextrose agar or cornmeal agar PMID:19616419; null, homozygous diploid, classical genetics, Sabouraud dextrose agar PMID:19616419
- IRE1 (bifunctional endoribonuclease/protein kinase): reduction of function, heterozygous diploid, classical genetics, at 37°C in 10% fetal bovine serum PMID:42305016
- LPD1 (dihydrolipoyl dehydrogenase): null, homozygous diploid, classical genetics, serum-containing YEP medium PMID:20601046
- MAD2 (spindle checkpoint protein): null, homozygous diploid, classical genetics, inside macrophages PMID:12100546
- MEP2 (ammonium permease): null, homozygous diploid, classical genetics PMID:15819622
- MFG1 (Mfg1p): null, homozygous diploid, classical genetics PMID:22984072
- MNS1 (mannosyl-oligosaccharide 1,2-alpha-mannosidase): null, homozygous diploid, classical genetics, solid Spider medium PMID:17933909
- MSS11 (Mss11p): null, homozygous diploid, classical genetics, Lee's medium PMID:19734367
- NDH51 (Ndh51p): null, homozygous diploid, classical genetics, low glucose media, no germ tubes, pseudohyphae, or hyphae observed PMID:12081465
- NRG1 (Nrg1p): overexpression, heterozygous diploid, classical genetics, solid Spider medium without doxycycline (derepressing condit PMID:20232156; overexpression, heterozygous diploid, classical genetics, RPMI-1640 medium or GlcNAc medium without doxycycline (derep PMID:20232156; overexpression, heterozygous diploid, classical genetics, alkaline medium (pH 8) without doxycycline (derepressing con PMID:20232156
- OCH1 (Och1p): null, homozygous diploid, classical genetics, Spider medium PMID:16263704
- PHO85 (cyclin-dependent serine/threonine-protein kinase): repressible, heterozygous diploid, classical genetics, in response to Hsp90 inhibition PMID:22365851
- PHR1 (Phr1p): null, homozygous diploid, classical genetics, solid M199 medium pH 7.3 or 8.0 PMID:20375342; null, homozygous diploid, classical genetics, M199, pH 8, 37 deg C, mutants lack filaments and cells are highly vacuolated PMID:10974097
- RHB1 (putative GTPase): overexpression, heterozygous diploid, classical genetics, low nitrogen conditions PMID:19095072
- RIM101 (alkaline-responsive transcriptional regulator): null, homozygous diploid, classical genetics, solid M199 medium, pH 8 PMID:15590834; null, homozygous diploid, classical genetics, solid Spider medium PMID:10074081; null, homozygous diploid, classical genetics PMID:10620776
- RIM13 (Rim13p): null, homozygous diploid, classical genetics, solid M199 medium pH 7.3 or 8.0 PMID:20375342
- RIM20 (Rim20p): null, homozygous diploid, classical genetics, solid Spider medium PMID:10074081; null, homozygous diploid, classical genetics, solid M199 medium, pH 8 PMID:15590834
- RIM8 (Rim8p): null, homozygous diploid, classical genetics, solid serum-containing medium or solid M199 at pH 7.5 PMID:10601209
- ROT2 (glucan 1,3-alpha-glucosidase ROT2): null, homozygous diploid, classical genetics, solid Spider medium PMID:17933909
- SNF7 (ESCRT-III subunit protein): null, homozygous diploid, classical genetics, solid M199 medium, pH 8 PMID:15590834
- SRV2 (adenylate cyclase-binding protein): null, homozygous diploid, classical genetics, solid media PMID:11325951
- STP2 (Stp2p): null, homozygous diploid, classical genetics, mutant did not filament in response to geldanamycin or elevated temperature (42 degrees C) PMID:22365851
- SUV3 (ATP-dependent RNA helicase): null, homozygous diploid, classical genetics, in 10% hemolymph and in the presence of G. mellonella hemocy PMID:20223293
- VPS11 (tethering complex subunit): null, homozygous diploid, classical genetics, solid M199 medium PMID:16215175
- WAL1 (actin-binding protein): null, homozygous diploid, classical genetics, mutants failed to filament upon contact with porcine intestinal epithelia PMID:17139615; null, homozygous diploid, classical genetics PMID:15075276; null, homozygous diploid, classical genetics PMID:16215178
- YAK1 (serine/threonine protein kinase): null, homozygous diploid, classical genetics, under induction of filamentation by either BPS/hemoglobin or PMID:38276029
